Organism: Homo sapiens
Source: Harmonizome dataset TISSUES Text-mining Tissue Protein Expression Evidence Scores
Set type: tissue
Association: protein-tissue associations from automated text-mining of biomedical literature
Measurement: association by text-mining

Genes (674):
CALB1, ATXN1, GRM1, SLC1A6, GRID2, CBLN1, CACNA1A, ITPR1, PVALB, GLUD2, ATXN2, PCP2, GAD2, NPC1, RELN, SCN8A, SPTBN2, SLC1A3, ATXN7, AGTPBP1, PLCB4, GRID2IP, PRNP, GRIA1, CALB2,
BDNF, CBLN2, SYP, SKOR2, PLEKHG4, PRKCG, ATP2B2, RORA, ATXN3, ITPR3, CA4, NPC2, PTF1A, GFAP, SDF4, GRIA4, GRIA2, CNR1, DNER, MARCHF7, DSE, KCNC1, RGS8, MAP2, KCNC3,
KLHL1, AFG3L2, SHH, CDR2, DPYSL5, SLC17A6, KCNA2, EN2, NTF3, HPCAL1, PPP1R17, TRPC3, CACNA2D2, CBLN3, CALM1, ATM, CALM2, SLC1A2, AMPH, PICK1, GAD1, CALM3, NGF, GRM4, RICTOR,
ARHGAP26, PTPRR, NGFR, FGF14, CBLN4, DNAH8, SLC17A7, ATXN1L, CDK5, DMD, RBM10, ANP32A, TOR1A, SCRG1, CNTN2, ANK3, BEAN1, UBE3A, RYR1, NTM, TH, EBF2, GRIK1, MED12, ATOH1,
CRH, DAGLA, RBFOX3, PRND, PCDHA1, FOS, TWNK, MAP1B, ENO2, IGF1, MAPT, HERC3, SMPD1, NRGN, ATCAY, GLB1, GRM5, KCNA1, UNC5C, PSAP, GRIA3, GRIN2D, NFASC, NEFH, ZNF385A,
MGLL, HPCA, SKOR1, CA8, PREX2, CASP3, SLC6A1, SRSF9, GRM2, ACHE, TTPA, GABBR1, NTF4, GPHN, PTPRZ1, CHAT, VLDLR, SYN1, MAP4, PAX2, SLC16A7, DSCAM, FOXP2, NOP56, CSAD,
ASTN1, GUCY2C, EPHA4, USP14, PCP4, NPR1, MAGI2, SACS, KCNA6, MYO5A, STRN4, NLGN2, MAP1A, GRIN2A, LRP8, GABARAP, FAAH, CTSA, RTN4, PRKG2, SLC32A1, DGKI, SLC1A7, JUN, TSC2,
KLRG2, CLEC2L, ZIC1, NDUFB11, PCDH11Y, TOE1, HES3, EPHB3, GDNF, CNIH2, PCDH11X, AGAP3, RAB24, NEFL, NES, GRM7, DGKG, G2E3, HSD17B4, CAMK4, PAF1, PRKCI, SEMA3A, STARD6, GAP43,
KCNMA1, KCNK17, RHBDL3, ATXN2L, BCS1L, NRBP2, CASQ1, PTCH1, CASQ2, SYT14, AFF2, HOMER1, NRCAM, KCNJ9, FMR1, TNC, LRRC41, NR2C2, GDF5, COX5A, TBR1, HS1BP3, HOMER3, GJD2, DNTT,
NCS1, HSPA4, CRHR1, TNR, CDC42BPG, PRIMA1, GLI1, PCDH10, PLA2G3, BAX, DAG1, SHANK2, ATP2A3, RYR2, TSPAN5, YWHAH, MBP, DGKB, TRNAU1AP, TRPC1, THAP1, B3GAT1, ALDH5A1, ATP2B3, HMOX2,
ALPK1, ANK1, SCN10A, FEM1C, PNMA2, GNAQ, BSN, HGFAC, ATP2A2, CACNA1G, NEUROG1, CNTN6, WDR81, DTNB, GAS7, CAMK2G, FXN, CEND1, KIAA0319L, RNASE2, NPS, PTN, PRKG1, DISP3, UGCG,
ROBO3, TTLL1, GPR37L1, SLC4A10, TUBA1A, TARP, EFHC1, PPP1R16B, ITPR2, HCN1, RBM17, VPS18, SCN2A, KCNAB1, BCL2L1, KCNK9, LUZP6, CELSR2, CHGB, SLC30A1, ANP32E, APP, ITPKB, CEP120, CA13,
AP4B1, KCNC4, CRTAM, CREB1, GRIP1, MEGF9, OPCML, PXDNL, PMM2, SOD2, PTPA, GRIN2B, PLCB3, LHX5, SMO, KCNH6, ALDOC, PRAF2, AGBL4, KIRREL3, SIAH1, CABP1, SPIRE2, KIF17, MAPK8IP2,
SPTAN1, LLGL1, NEDD4, AQP11, PACSIN1, GNA15, ESR2, ECE1, KCTD11, P2RX1, GABBR2, SHANK1, STRN, GNA11, SNTG2, APTX, PCDHA10, SRC, ADORA1, INPP4A, KIRREL2, HTR5A, RANBP3, CLIC6, CELSR1,
HK1, DNAJC3, PTPRD, CLN6, PTPN12, PANX3, UCN, NCAN, L1CAM, RTN4R, B3GALT6, THRA, PDE1B, MPRIP, CDH8, NT5E, CA2, PHGDH, BECN1, ZDHHC8, CDR2L, GRIN2C, LYST, DPP7, SGK2,
CALCA, MOB4, VPS33A, ADRA2B, RBFOX1, MTSS1, ABHD12, ALB, NIPSNAP1, CHN1, RD3, OLIG2, KHK, CDKL2, DLL1, CDK5R2, KLC3, RAB4B, CDC37L1, EN1, FMN1, CRIPT, FYN, CADPS2, TECTA,
UNC13C, SCN1A, ZNF423, FKTN, THRSP, ECE2, PTPN11, ACTB, KCNH1, PPM1F, SUCLG2, NTN1, CNTNAP2, STXBP1, PSEN1, CABP5, CLMN, TOM1L1, WNK2, DES, CSN3, MCF2, DSCAML1, KIF3C, ACP2,
CEMIP2, ACTG1, ST6GALNAC5, SIAH2, PI4K2A, AARS1, PLEK, HAPLN4, HTR1A, LINGO1, CA3, MGAT5, RYR3, IREB2, SNCAIP, ADCY2, DBH, GCN1, GRIK4, PRMT8, KCNC2, SLC22A17, TAP1, KLK8, IGF1R,
MFSD8, SLC5A5, CRHR2, AUTS2, DGKA, KCNK13, BAIAP2, NCAM1, STX6, SYNJ2BP, CTSD, ASCL1, RAD50, KCNJ2, ZIC3, DECR1, NXN, PCNA, CALR, CNP, SHANK3, KCTD12, TRIM9, SLC39A7, DLG1,
NAP1L5, SLC26A11, CNTN3, MEA1, RGS7, DAO, LSAMP, SGCE, SLC30A4, RAC3, KCNAB3, RAC1, ACP3, RNF139, HMOX1, ACKR1, ADCYAP1, TSC1, SNTG1, NDRG3, SCG2, NEFM, P2RX4, TTBK2, HIF3A,
NR2E3, QKI, MARCKS, PLAT, CNTF, KCNN3, CA1, ANKRD6, SLC12A6, HSPA8, LHX1, SST, PAX6, TYRO3, KCNJ3, TPP1, HAPLN1, AIF1, SPTB, FTL, TAMALIN, ARSA, GPR45, PRKN, CHST15,
ABCD4, DAGLB, GAL3ST1, NPDC1, FTH1, THY1, MANF, NCOA1, NOTCH1, FRMD3, ABHD6, ASIC1, SLC9A7, RHOT1, S100B, VGLL3, CSTB, KCND3, AKT1, CCS, SYNJ2, RIC8A, FEM1B, GNAL, ADPRH,
MFN1, PLA2G6, PDLIM3, TGM4, MECOM, KLF9, GABARAPL2, COA8, RHOQ, PLA2G4A, ERP44, INPP5A, KCNJ6, ANK2, IDUA, RAB6A, KIF3A, KLF10, LATS1, FOXP4, CDKN2D, GUSB, SMAD4, DRD3, CCNB3,
HSD3B1, SNAP23, SPG7, CUL3, GNS, PDE5A, TIMM23, CAPS2, MAP2K4, GPX1, KCNJ4, NSUN2, STMN3, CAMK2B, GRIN1, RTN1, CORO1C, NFKBIZ, NENF, FGF2, PLAAT5, RLIM, CAMTA1, SCN5A, DBN1,
CDK5RAP3, CHORDC1, CNTNAP1, VGLL2, EEA1, AQP12A, CAPS, SORL1, SNCB, PACSIN2, GJA5, ZFYVE26, PDSS2, PDLIM4, SNAP25, CIZ1, GLS, SYT1, LRRK2, TF, RANBP9, PENK, AQP4, NAGLU, COBL,
GPR139, CAPZB, HSPA5, PLXDC1, MLNR, IGFBP5, CAPN6, CACNA1S, HYOU1, KIAA0586, CNTLN, ULK1, IL1RAPL1, KCNIP2, STK4, SNTB2, CERS1, RNMT, SLC25A20, PDE1A, TAC1, POU6F1, CNGA1, NDRG4, SIL1,
SPTBN4, UBQLN2, INA, CELSR3, PPP1R9B, SCTR, ROBO2, SCN4A, CAV3, MAPK8IP1, CDH4, GLUD1, GAL, TNS2, ALPP, USP9Y, EBF1, TJP1, CSPG5, SIGMAR1, HES5, P2RX2, YES1, GJA1

Gene set: cerebellar purkinje cell
Large neurons in the cerebellar cortex that have piriform cell bodies in the Purkinje layer (the stratum purkinjense cerebelli) and large branching dendrite trees going through the outer (molecular) layer towards the surface. (BRENDA Tissue and Enzyme Source Ontology, BTO_0001011)
